Organism: Mus musculus
Source: Enrichr library MGI Mammalian Phenotype 2017
Set type: genes associated with a phenotype

Genes (44):
Gucy1a1, Ptgis, Rgs2, Ier3, Hprt1, Hras, Edn1, Agt, Npr1, Ido1, Arl6, Ptgs2, Ace, Nos2, Trpc6, Mkks, Strn, Cyp4a14, Drd5, Kcnmb1, Cav1, Ncf1, Cdkn1c, Cyp11b1, Ddah1,
Pparg, Brs3, Prkg1, Agtr1a, Pcsk2, Tlr5, Ptger2, Adm, Agtr2, Kcnma1, Igf1, Adrb2, Adora2a, Ppm1l, Nos3, Crhr2, Smad6, Cacnb3, Podxl

Gene set: MP:0002842 increased systemic arterial blood pressure
